ebselen BOSS
Homo sapiens, Enrichr library DSigDB

Set type: genes related to a drug: targets, kinase assay hits, perturbation signatures and literature links
Resource: http://tanlab.ucdenver.edu/DSigDB/DSigDBv1.0/

Genes (82):
HPGD, SLC7A1, STK33, GLS, TAAR1, NCF1, SENP8, ALOX15B, GCKR, ALDH1A1, IDE, CBX1, PABPC1, PLK1, CYP2D6, CYP19A1, HKDC1, G6PD, SENP7, DLD, IL1B, KAT2A, GBA1, RGS12, CYP2C19,
IDH1, CYP3A4, PLIN5, GNAI1, ALOX15, KDM4A, GLA, TXN, TDP1, BAZ2B, SENP6, EPHB2, CYBB, MPI, ABHD5, CASP3, HSD17B10, TLR9, BTF3P11, MPO, CTDSP1, KDM4E, MRGPRX1, GCK, EHMT2,
ARRB1, CYP1A2, ALOX12, PRDX5, GPR183, PKM, ATP8A2, ERAP1, CYP2C9, PTGER2, GPX1, ABCA1, ROS1, PMM2, PHOSPHO1, HNF4A, INS, MDM2, PLIN1, ITGA4, MDM4, GMNN, MPHOSPH8, VDR, POLB,
PRMT1, DECR1, EIF4G1, RGS4, FEN1, GLRX, PADI4
